Ribosomal subunit
Homo sapiens, Enrichr library Jensen COMPARTMENTS

Set type: proteins located in a subcellular compartment
Resource: http://compartments.jensenlab.org/

Genes (160):
C2orf15, COA1, DAP3, FAU, FXR2, HBA1, HBA2, KGD4, MPV17L2, MRPL1, MRPL10, MRPL11, MRPL12, MRPL13, MRPL14, MRPL15, MRPL16, MRPL17, MRPL19, MRPL2, MRPL21, MRPL22, MRPL23, MRPL27, MRPL28,
MRPL3, MRPL30, MRPL32, MRPL33, MRPL36, MRPL39, MRPL4, MRPL41, MRPL42, MRPL43, MRPL46, MRPL47, MRPL49, MRPL51, MRPL52, MRPL55, MRPL58, MRPL9, MRPS11, MRPS12, MRPS14, MRPS15, MRPS16, MRPS17, MRPS18A,
MRPS18B, MRPS18C, MRPS2, MRPS21, MRPS22, MRPS24, MRPS26, MRPS28, MRPS31, MRPS33, MRPS35, MRPS5, MRPS6, MRPS7, MRPS9, MTERF4, MTRFR, NSUN3, NSUN4, RACK1, RPL10, RPL10A, RPL10L, RPL11, RPL12,
RPL13, RPL13A, RPL14, RPL15, RPL17, RPL18, RPL18A, RPL19, RPL21, RPL22, RPL22L1, RPL23, RPL23A, RPL24, RPL26, RPL26L1, RPL27, RPL27A, RPL28, RPL29, RPL3, RPL30, RPL31, RPL32, RPL34,
RPL35, RPL35A, RPL36, RPL36A, RPL36AL, RPL37, RPL37A, RPL38, RPL39, RPL39L, RPL3L, RPL4, RPL41, RPL5, RPL6, RPL7, RPL7A, RPL7L1, RPL8, RPL9, RPLP0, RPLP1, RPLP2, RPS10, RPS11,
RPS12, RPS13, RPS14, RPS15, RPS15A, RPS16, RPS17, RPS18, RPS19, RPS2, RPS20, RPS21, RPS23, RPS24, RPS25, RPS26, RPS27, RPS27A, RPS27L, RPS28, RPS29, RPS3A, RPS4X, RPS4Y1, RPS4Y2,
RPS5, RPS6, RPS7, RPS8, RPS9, RPSA, RSL24D1, SURF6, UBA52, ZNF622
